# PMC7260598 F2

Organism: Homo sapiens
Source: Enrichr library PFOCR Pathways 2023
Set type: genes read from a pathway figure of a published paper
Resource: https://pfocr.wikipathways.org/

Genes (11):
- ACE (angiotensin I converting enzyme)
- ACE2 (angiotensin converting enzyme 2)
- CD4 (CD4 molecule)
- FOXP3 (forkhead box P3)
- IL21 (interleukin 21)
- IL22 (interleukin 22)
- IL22B
- MAK (male germ cell associated kinase)
- TLR2 (toll like receptor 2)
- TLR4 (toll like receptor 4)
- TLR9 (toll like receptor 9)

Study: PMC7260598
